# Monocytes, Intestine

Organism: Mus musculus
Source: singleCellBase
Tissue: Intestine

Markers, PMID 31848709 (4):
Emilin2 Ly6c2 Ccr2 Hp

Subtypes: Monocyte-derived cells
Papers: Macrophage-tumor cell interaction promotes ATRT progression and chemoresistance
